Organism: Homo sapiens
Source: ChEA3 tissue library, all tissues
Content: genes co-expressed with the factor in samples of this tissue

Co-expressed genes (300):
IL33R RP11-20I20.1 CYSLTR2 AC011155.1 IL24 RP11-432B6.1 APOLD1 MLLT11 ZNF708 RP11-553K23.2 ZKSCAN5 UBE2L2 CCSER1 PRICKLE2 CHSY3 ZNF790 VMP1 MORF4L2 PMS2CL USP11 INHBA YWHAQ CTTNBP2NL FNBP1L DCC
CCL26 SMARCE1 PIGF ZNF429 NFE2L3P1 RCN2 TUBA1A CTC-338M12.13 RAB1A DCTN6 ZNF780B KIFAP3 RLF PNMA1 CXADR CTC-512J12.6 RP11-344E13.1 GIN1 RALYL ZNF138 ADAMTS4 LURAP1 WSB1 SERINC1 SOX11
LMO7DN CHMP5 BMP3 CALM2 SERTAD4BP SLITRK1 SRP9 RUFY2 SLC35A5 BLCAP ASTN1 SEC61A2 DPYSL2 WDR47 RPGRIP1L TMEM232 ST8SIA2 ATAT1 CDH12P2 MPP3 RIMOC1 NBEA ZNF610 GABRB3 SMIM18
FBXL4 STMN1 YIPF5 PCDHA12 GNRHR GPATCH8 IQCJ-SCHIP1 FAM13C TUBB2B CCDC160 NPM1P26 RP11-571M6.15 ZUP1 SAT1 KLHL7 SMARCA5 CEP170 RAB2A TRIM36 BBS9 HDGFP1 RAD17 COG1 FXYD6 MAGED1
ZNF738 RP11-849F2.7 MSMO1 TAF5 ZNF841 PFN2 PCDHB18P GET1 HSDL1 FDFT1 CCNJ CRMP1 CROCCP4 RP11-83M16.1 ZNF627 RP11-680H20.1 KLHL11 ZNF254 CD200 RP11-211N8.3 NREP ZNF181 PTBP2 ATAD1 NDUFA5P3
RAB18 CTD-2027I19.2 ZNF248 TEX9 SIAH3 ZNF714 MORF4L1 CCDC92B ZNF197 ZNF460 NUDT11 CLDN12 NYAP2 U40455.1 RHBDD2 ARL2BP PAFAH1B3 PCDHB2 NPY2R JPT1 GSTA4 CRYZL1 RTN3 ASXL3 TRO
PGAP1 ZC2HC1A CUL5 NRCAM POLR3D EXOC6B PIP4K2B LRRC55 EIF4A2P4 TRAM1L1 MATCAP1 TULP3 TSC22D1 DRAXIN PSPHP1 AP000349.1 AP000349.2 PATE4 HEMK2 CTD-2298J14.1 AKR1C5P KLC1 AASDHPPT ATXN7L3B TMEM255A
RAP1GDS1 GNG2 MAGED4B TCF4 MAP2 LRRC49 PNMA2 RND3 MAP1B ADD2 RP3-403A15.5 ZNF408 FZD3 RBM18 PIGB ITFG1 RP11-19G24.2 HNRNPH2 HACD3 KLHDC2 KRABD2 RP11-307N16.6 HS6ST2 RAB14 MAGEH1
RP11-340I6.6 BBS4 ELAVL2 MARCHF6 LRRC8B CCDC171 MTMR6 RPL31P52 ABCG5 PJA1 TET1 CLASP2 NKAIN3 PCDHB16 TTC3 TAF7 PGBD1 AKT3 RP11-15K19.2 ERICH4 SLC16A14 HNRNPA3P13 ZNF772 GGH MED17
BTBD17 TMEM130 IFT81 ENO2 HECW1 RO60 ATCAY NXNL1 CNN3 MIA3 NFIA CBX5 ZDBF2 NOVA1 JAKMIP2 RP11-460E7.8 AL365202.1 KIF5B GAD1 RTN1 AC011043.1 CENPBD1P ZNF286B CATSPERH ZFP69B
BRD8 ARMC1 PPIP5K2 LNPK SEMA5A ZNF566 NT5C3B DEPDC7 RP13-685P2.8 MEIS3P1 CSRNP3 TERF2IP ZNF554 NSUN3 RP5-1041C10.3 HMGB1P21 SLITRK6 GSPT2 EXOC5 TP53BP1 TAF9 ARMCX1 ENO1P4 UBE2E3 INA
PJA2 TTC23L UBQLN2 DCTN4 KLHDC8A TNKS BRINP2 BSCL2 VKORC1L1 DTD1 RAP1BP1 ENAH DBT RHOT1P3 CAND1 VSTM2A RP11-43F13.1 AMER2 ATG5 MAPK10 RAB9B MINPP1 C1orf52 DPYSL5 FOXG1

Transcription factor: ZNF112 (zinc finger protein 112)
